JUN (Jun proto-oncogene, AP-1 transcription factor subunit)
Homo sapiens, ChEA3 tissue library, cervix

Content: genes co-expressed with the factor in samples of this tissue

Co-expressed genes (300):
KLF2, SOCS3, RELB, HELZ2, KDM6B, STK11, TYMP, HES1, SBNO2, SLC25A25, JUND, PPP1R15A, BAIAP2, ZFP36, BCAR1, XIRP1, MAP3K6, H4C11, SEMA4C, FRMD8, NOTCH1, CIMAP1B, SH3TC1, ELL, RP1-34B20.21,
ABHD17A, PPEF2, PLK3, KLHL21, JUNB, H2AC20, SPNS2, MIDN, NRSN1, ARID5A, STAB1, FOSB, BPIFA3, TRAJ5, IGLV2-23, FLCN, TNFRSF4, CEBPB, HES4, PKD1P5, MAMDC4, CD6, IER2, AP5B1, RELT,
TBC1D10C, LINGO3, IGHV3OR16-8, ARHGAP27, CORO7, SIPA1, STK40, RP11-356I18.1, RP11-1212A22.1, PIM3, SACK1E, BICDL2, RP11-231N9.1, LRCH4, TMC8, H3C15, H3C14, PLEKHM1, MAP3K11, IGKV2-28, IGHV3-63, H2AC7, APBA3, TNRC18, FGFR3,
CSF3, IGLV3-19, H4C8, H3C2, IGHV1-14, ARRDC1, IGLV3-21, TMC6, SACK1G, IGHA2, PHF1, PLEKHO2, DGKQ, BBC3, PLLP, NUGGC, DTX2, IGLV1-36, IGHV3-21, NFATC1, IGHV1-3, CASZ1, TEDC1, TCIRG1, CBX6,
PLEKHG5, IGLV4-69, IGLV7-43, TENT5B, RNH1, H2BC9, CIAO3, IGKV1-39, IGHV3-23, H3C8, ARHGAP45, FBXL9P, FAAP100, PKD1, EGLN2, IER5, SLC7A5P1, H4C5, IGHV3-74, TRBJ1-5, CERS3, C2CD4B, IGKV2-24, CD5, PLEKHF1,
IGHV3-72, DYNLT4, CYBC1, RP11-216M21.1, MELTF, H3C4, ADAD1P2, TRBJ1-6, XAGE1A, IGHJ2P, H2BC5, JAK3, C8orf82, IGHV4-28, CYP2T1P, MGRN1, IMMP1LP3, IGLC2, H3C7, IGHV5-51, TRAJ29, SBF1, H4C2, FOSL2, IGHV3-15,
AP5Z1, TAS1R3, PPP1R37, SH3BP2, AJM1, ARHGAP4, IGHV3-49, COL18A1, PIGR, VWA1, H4C14, IGHV3-7, GPR174, ROBO3, IGHV3-48, IGHV4-34, BHLHA9, LLNLF-176F2.1, HEXD, IGHV1-69-2, AC104650.1, FCGBP, RNF225, RP11-293F5.8, TLNRD1,
ADAM8, GSDMD, IGLV1-40, BRF1, ZAP70, IGHV4-39, MIDEAS, RP11-120K18.3, TRAJ7, AC233755.2, DUSP2, APLNR, TP73, EPHA2, H4C13, IGHV3-62, RP11-428I12.1, PISD, NFKBIZ, BTG2, WDR74, APOL1, DMWD, IRF7, AKNA,
IGHV3-33, SLC25A47, TRAJ38, SERTAD1, LLNLF-173C4.2, RP11-8L18.3, TNFRSF12A, IL17C, RP11-210K20.6, EME2, ARVCF, ABCA13, ARHGEF10L, PARP10, H2AC4, PER1, IGLV5-45, ZFPM1, PPP1R16B, IGHV4-55, H2AC19, TRBV15, RP11-116B19.2, IGHV2-5, RP11-689E3.2,
IGLV8-61, TSC22D2, BASP1P1, IGLV4-3, ASPSCR1, IGHV3-35, IGLJ3, C19orf25, PLCH2, TRAJ19, FBXW5, PRR5, TRBV20-1, CD93, KDM4B, ABL2, H2AC21, ZNF750, CALB2, H2BC17, IGHV4-59, GRK6, IGHV3-6, ATF3, SNRPGP18,
RP11-613E4.5, OPLAH, LLGL1, DUSP1, H2BC8, GMPPB, IGHV1-24, IGHG1, IGHV6-1, LCN6, HMGN1P36, CD3E, CDKN1A, DUOX1, DUSP8, IGHV1-58, IGHG2, IGHV3-71, IGHV3OR15-7, IGLV1-44, CRACR2B, SMIM29, TIGD5, H3C11, UAP1L1,
RASAL3, FKRP, H2BC4, GPR15, IGLV1-47, TNFRSF18, TEAD3, DAPK3, IRF1, MIEF2, SDCBP2, HBA2, GIMAP1-GIMAP5, TMPRSS11A, SLC12A9, IGLV2-14, CORO1B, GIMAP3P, HAPLN3, H2AC13, ADAMTS4, CCDC78, RP11-293A21.2, IGHV3-73, IGHJ2
